Organism: Homo sapiens
Source: Harmonizome dataset GO Molecular Function Annotations 2025
Set type: molecular function
Association: gene-molecular function associations from curated gene annotations
Measurement: association by literature curation

Genes (8):
- EME1 (essential meiotic structure-specific endonuclease 1)
- EME2 (essential meiotic structure-specific endonuclease subunit 2)
- GEN1 (GEN1 structure-specific endonuclease)
- MUS81 (MUS81 structure-specific endonuclease subunit)
- RAD51C (RAD51 paralog C)
- SLX1A (structure-specific endonuclease subunit SLX1A)
- TEFM (transcription elongation factor, mitochondrial)
- XRCC3 (X-ray repair cross complementing 3)

Set: crossover junction DNA endonuclease activity
Link: http://amigo.geneontology.org/amigo/term/GO:0008821
